Organism: Homo sapiens
Source: Enrichr library Rummagene transcription factors
Set type: gene sets mined from supplementary tables of open-access papers
Resource: https://rummagene.com/

Genes (92):
- ABCB1 (ATP binding cassette subfamily B member 1)
- ABHD17A (abhydrolase domain containing 17A, depalmitoylase)
- ADAMTS10 (ADAM metallopeptidase with thrombospondin type 1 motif 10)
- AJM1 (apical junction component 1 homolog)
- AKAP5 (A-kinase anchoring protein 5)
- ARAP2 (ArfGAP with RhoGAP domain, ankyrin repeat and PH domain 2)
- ARL4C (ARF like GTPase 4C)
- ARPC5L (actin related protein 2/3 complex subunit 5 like)
- AUTS2 (activator of transcription and developmental regulator AUTS2)
- C8G (complement C8 gamma chain)
- CACNA2D2 (calcium voltage-gated channel auxiliary subunit alpha2delta 2)
- CAPN15 (calpain 15)
- CBLB (Cbl proto-oncogene B)
- CEP78 (centrosomal protein 78)
- CHST10 (carbohydrate sulfotransferase 10)
- CHST12 (carbohydrate sulfotransferase 12)
- CRY1 (cryptochrome circadian regulator 1)
- CTSW (cathepsin W)
- DGKQ (diacylglycerol kinase theta)
- DLG5 (discs large MAGUK scaffold protein 5)
- EBF4 (EBF transcription factor 4)
- EIF5A2 (eukaryotic translation initiation factor 5A2)
- ELOVL6 (ELOVL fatty acid elongase 6)
- ENC1 (ectodermal-neural cortex 1)
- ERMP1 (endoplasmic reticulum metallopeptidase 1)
- F2R (coagulation factor II thrombin receptor)
- FCRL6 (Fc receptor like 6)
- FKBP11 (FKBP prolyl isomerase 11)
- GFI1 (growth factor independent 1 transcriptional repressor)
- GZMA (granzyme A)
- GZMM (granzyme M)
- HEATR9 (HEAT repeat containing 9)
- HEG1 (heart development protein with EGF like domains 1)
- HOPX (HOP homeobox)
- IL2RB (interleukin 2 receptor subunit beta)
- ITPRIPL1 (ITPRIP like 1)
- JAKMIP2 (janus kinase and microtubule interacting protein 2)
- KLHDC4 (kelch domain containing 4)
- KLRD1 (killer cell lectin like receptor D1)
- LCN12 (lipocalin 12)
- LGR6 (leucine rich repeat containing G protein-coupled receptor 6)
- LLGL2 (LLGL scribble cell polarity complex component 2)
- MAPRE2 (microtubule associated protein RP/EB family member 2)
- MATK (megakaryocyte-associated tyrosine kinase)
- MMP23B (matrix metallopeptidase 23B)
- MNDA (myeloid cell nuclear differentiation antigen)
- MVD (mevalonate diphosphate decarboxylase)
- MYBL1 (MYB proto-oncogene like 1)
- NCALD (neurocalcin delta)
- NFATC2 (nuclear factor of activated T cells 2)
- NKG7 (natural killer cell granule protein 7)
- NPC1 (NPC intracellular cholesterol transporter 1)
- PAFAH2 (platelet activating factor acetylhydrolase 2)
- PCNT (pericentrin)
- PDZD4 (PDZ domain containing 4)
- PHLDB2 (pleckstrin homology like domain family B member 2)
- PLCXD2 (phosphatidylinositol specific phospholipase C X domain containing 2)
- POFUT4 (protein O-fucosyltransferase 4)
- PPP2R2B (protein phosphatase 2 regulatory subunit Bbeta)
- PRKCH (protein kinase C eta)
- PRSS23 (serine protease 23)
- PTCH1 (patched 1)
- PTPN4 (protein tyrosine phosphatase non-receptor type 4)
- PTPRA (protein tyrosine phosphatase receptor type A)
- PYHIN1 (pyrin and HIN domain family member 1)
- RASSF1 (Ras association domain family member 1)
- RGS9 (regulator of G protein signaling 9)
- RHEBL1 (RHEB like 1)
- RUNX3 (RUNX family transcription factor 3)
- S1PR5 (sphingosine-1-phosphate receptor 5)
- SAMD3 (sterile alpha motif domain containing 3)
- SH2D2A (SH2 domain containing 2A)
- SLC4A4 (solute carrier family 4 member 4)
- SLFN11 (schlafen family member 11)
- SLFN13 (schlafen family member 13)
- SOX13 (SRY-box transcription factor 13)
- SSX2IP (SSX family member 2 interacting protein)
- SYTL2 (synaptotagmin like 2)
- TBC1D31 (TBC1 domain family member 31)
- TBX21 (T-box transcription factor 21)
- TERF1 (telomeric repeat binding factor 1)
- TFDP2 (transcription factor Dp-2)
- TGFBR3 (transforming growth factor beta receptor 3)
- TOGARAM2 (TOG array regulator of axonemal microtubules 2)
- TOX (thymocyte selection associated high mobility group box)
- TRAPPC10 (trafficking protein particle complex subunit 10)
- TRIM17 (tripartite motif containing 17)
- TSEN54 (tRNA splicing endonuclease subunit 54)
- UAP1 (UDP-N-acetylglucosamine pyrophosphorylase 1)
- YES1 (YES proto-oncogene 1, Src family tyrosine kinase)
- ZAP70 (zeta chain of T cell receptor associated protein kinase 70)
- ZFPM1 (zinc finger protein, FOG family member 1)

Gene set: PMC4196925-pone.0109760.s005.xlsx-Supp Table 1 Genes In Immune mo-RUNX3 Mod RUNX3
Study: PMC4196925
